Organism: Homo sapiens
Source: TransmiR v3, ChIP-seq

Level 1: binding at a predicted promoter (315):
hsa-mir-516b-2, hsa-mir-3680-2, hsa-mir-3159, hsa-mir-8089, hsa-mir-337, hsa-mir-8075, hsa-mir-548f-1, hsa-mir-141, hsa-mir-6511a-2, hsa-mir-129-2, hsa-mir-8065, hsa-mir-3171, hsa-mir-1271, hsa-mir-582, hsa-mir-4714, hsa-mir-612, hsa-mir-4508, hsa-mir-486-1, hsa-mir-3184, hsa-mir-1184-1, hsa-mir-373, hsa-mir-6073, hsa-mir-3913-2, hsa-mir-3188, hsa-mir-12124,
hsa-mir-371a, hsa-mir-24-1, hsa-mir-548s, hsa-mir-4486, hsa-mir-4728, hsa-mir-1302-2, hsa-mir-4794, hsa-mir-5192, hsa-mir-4522, hsa-mir-3678, hsa-mir-7845, hsa-mir-1183, hsa-mir-6510, hsa-mir-6886, hsa-mir-548f-3, hsa-mir-7112, hsa-mir-9-3, hsa-mir-5689, hsa-mir-3154, hsa-mir-342, hsa-mir-6132, hsa-mir-4767, hsa-mir-4420, hsa-mir-1179, hsa-mir-1302-8,
hsa-mir-3155a, hsa-mir-3180-5, hsa-mir-6788, hsa-mir-4754, hsa-mir-6077, hsa-mir-212, hsa-mir-4322, hsa-mir-1250, hsa-mir-3649, hsa-mir-3613, hsa-mir-4680, hsa-mir-3675, hsa-mir-5004, hsa-mir-6089-1, hsa-mir-4747, hsa-mir-3190, hsa-mir-4802, hsa-mir-4309, hsa-mir-200a, hsa-mir-181b-2, hsa-mir-3198-1, hsa-mir-23a, hsa-mir-6835, hsa-mir-935, hsa-mir-885,
hsa-mir-12119, hsa-mir-6724-3, hsa-mir-3919, hsa-mir-7155, hsa-mir-3143, hsa-mir-1302-9, hsa-mir-10398, hsa-mir-10395, hsa-mir-6833, hsa-mir-6859-2, hsa-mir-568, hsa-mir-1301, hsa-mir-6083, hsa-mir-9-2, hsa-mir-7854, hsa-mir-24-2, hsa-mir-5708, hsa-mir-1843, hsa-mir-5787, hsa-mir-604, hsa-mir-4795, hsa-mir-3180-3, hsa-mir-3197, hsa-mir-497, hsa-mir-4660,
hsa-mir-4665, hsa-mir-33b, hsa-mir-455, hsa-mir-3134, hsa-mir-153-1, hsa-mir-4716, hsa-mir-12126, hsa-mir-1243, hsa-mir-4734, hsa-mir-9-1, hsa-mir-339, hsa-mir-12135, hsa-mir-6736, hsa-mir-124-3, hsa-mir-99b, hsa-mir-4521, hsa-mir-617, hsa-mir-4317, hsa-mir-548aq, hsa-mir-6792, hsa-mir-6883, hsa-mir-4746, hsa-mir-1913, hsa-mir-520g, hsa-mir-661,
hsa-mir-8057, hsa-let-7e, hsa-mir-429, hsa-mir-6744, hsa-mir-6730, hsa-mir-7-3, hsa-mir-9899, hsa-mir-4757, hsa-mir-3650, hsa-mir-8485, hsa-mir-10392, hsa-mir-5692c-2, hsa-mir-152, hsa-mir-4530, hsa-mir-3975, hsa-mir-6796, hsa-mir-21, hsa-mir-16-1, hsa-mir-3976, hsa-mir-4505, hsa-mir-27b, hsa-mir-563, hsa-mir-3183, hsa-mir-6842, hsa-mir-6080,
hsa-mir-1225, hsa-mir-11401, hsa-mir-1538, hsa-mir-1290, hsa-mir-5087, hsa-mir-190a, hsa-mir-3928, hsa-mir-12133, hsa-mir-12115, hsa-mir-6813, hsa-mir-938, hsa-mir-3648-1, hsa-mir-4632, hsa-mir-9986, hsa-mir-3927, hsa-mir-12128, hsa-mir-3124, hsa-mir-10399, hsa-mir-1976, hsa-mir-7846, hsa-mir-26a-1, hsa-mir-2861, hsa-mir-6777, hsa-mir-1305, hsa-mir-6784,
hsa-mir-10394, hsa-mir-5188, hsa-mir-718, hsa-mir-6756, hsa-mir-12132, hsa-mir-196a-1, hsa-mir-6770-2, hsa-mir-23c, hsa-mir-23b, hsa-mir-9898, hsa-mir-3202-1, hsa-mir-5693, hsa-mir-4796, hsa-mir-564, hsa-mir-3180-4, hsa-mir-6090, hsa-mir-15a, hsa-mir-6129, hsa-mir-651, hsa-mir-3663, hsa-mir-3679, hsa-mir-6782, hsa-mir-3661, hsa-mir-4726, hsa-mir-3671,
hsa-mir-3688-2, hsa-mir-559, hsa-mir-6504, hsa-mir-199b, hsa-mir-3178, hsa-mir-4737, hsa-mir-4648, hsa-mir-3195, hsa-mir-4488, hsa-mir-6716, hsa-mir-4638, hsa-mir-5704, hsa-mir-1470, hsa-mir-12136, hsa-mir-3180-2, hsa-mir-132, hsa-mir-326, hsa-mir-4793, hsa-mir-12121, hsa-mir-101-1, hsa-mir-1469, hsa-mir-670, hsa-mir-5703, hsa-mir-4520-2, hsa-mir-3921,
hsa-mir-195, hsa-mir-4536-2, hsa-mir-606, hsa-mir-4514, hsa-mir-3913-1, hsa-mir-4669, hsa-mir-657, hsa-mir-3194, hsa-mir-4536-1, hsa-mir-6787, hsa-mir-1302-10, hsa-mir-6724-2, hsa-mir-634, hsa-mir-1234, hsa-mir-3180-1, hsa-mir-146b, hsa-mir-181a-2, hsa-mir-10401, hsa-mir-8082, hsa-mir-10523, hsa-mir-34a, hsa-mir-4999, hsa-mir-4712, hsa-mir-8076, hsa-mir-6724-1,
hsa-mir-7-2, hsa-mir-1302-3, hsa-mir-12122, hsa-mir-3960, hsa-mir-6081, hsa-mir-5093, hsa-mir-28, hsa-mir-9903, hsa-mir-6505, hsa-mir-27a, hsa-mir-4736, hsa-mir-197, hsa-mir-6871, hsa-mir-338, hsa-mir-6724-4, hsa-mir-3619, hsa-mir-5698, hsa-mir-125a, hsa-mir-200c, hsa-mir-548v, hsa-mir-1182, hsa-mir-3908, hsa-mir-3648-2, hsa-mir-92b, hsa-mir-6872,
hsa-mir-6880, hsa-mir-10400, hsa-mir-4323, hsa-mir-1199, hsa-mir-10397, hsa-mir-4308, hsa-mir-107, hsa-mir-665, hsa-mir-335, hsa-mir-5002, hsa-mir-10396b, hsa-mir-4695, hsa-mir-4692, hsa-mir-4678, hsa-mir-4797, hsa-mir-200b, hsa-mir-372, hsa-mir-4442, hsa-mir-548ak, hsa-mir-618, hsa-mir-12127, hsa-mir-139, hsa-mir-12130, hsa-mir-10396a, hsa-mir-9718,
hsa-mir-4649, hsa-mir-639, hsa-mir-7850, hsa-mir-4304, hsa-mir-1285-2, hsa-mir-12129, hsa-mir-6131, hsa-mir-6529, hsa-mir-3609, hsa-mir-219a-1, hsa-mir-4731, hsa-mir-4683, hsa-mir-642a, hsa-mir-5696, hsa-mir-4645

Level 2: binding at a promoter supported by high-throughput data (655):
hsa-mir-7110, hsa-mir-4523, hsa-mir-4685, hsa-mir-6892, hsa-mir-5706, hsa-mir-6814, hsa-mir-4774, hsa-mir-6516, hsa-mir-6881, hsa-mir-6790, hsa-mir-4733, hsa-mir-6864, hsa-mir-5089, hsa-mir-569, hsa-mir-4766, hsa-mir-1273f, hsa-mir-4512, hsa-mir-4485, hsa-mir-4742, hsa-mir-6829, hsa-mir-1255a, hsa-mir-1255b-2, hsa-mir-3912, hsa-mir-5090, hsa-mir-7150,
hsa-mir-7111, hsa-mir-1266, hsa-mir-1293, hsa-mir-1178, hsa-mir-548c, hsa-mir-6812, hsa-mir-4672, hsa-mir-4459, hsa-mir-626, hsa-mir-6717, hsa-mir-6780a, hsa-mir-6770-1, hsa-mir-1227, hsa-mir-548ag-2, hsa-mir-6721, hsa-mir-6513, hsa-mir-6848, hsa-mir-1322, hsa-mir-186, hsa-mir-671, hsa-mir-6764, hsa-mir-3126, hsa-mir-6751, hsa-let-7g, hsa-mir-3115,
hsa-mir-502, hsa-mir-148a, hsa-mir-3941, hsa-mir-3064, hsa-mir-4723, hsa-mir-3659, hsa-mir-1307, hsa-mir-6879, hsa-mir-20a, hsa-mir-548ac, hsa-mir-589, hsa-mir-6798, hsa-mir-6868, hsa-mir-580, hsa-mir-658, hsa-mir-6824, hsa-mir-6850, hsa-mir-6508, hsa-mir-3940, hsa-mir-590, hsa-mir-588, hsa-mir-7705, hsa-mir-4647, hsa-mir-296, hsa-mir-6822,
hsa-mir-1181, hsa-mir-8072, hsa-mir-550a-3, hsa-mir-5587, hsa-mir-6769a, hsa-mir-6757, hsa-mir-8064, hsa-mir-4525, hsa-mir-1281, hsa-mir-6873, hsa-mir-4503, hsa-mir-6809, hsa-mir-3137, hsa-mir-3125, hsa-mir-4786, hsa-mir-22, hsa-mir-4506, hsa-mir-922, hsa-mir-648, hsa-mir-92a-1, hsa-mir-3654, hsa-mir-1253, hsa-mir-183, hsa-mir-6084, hsa-mir-1237,
hsa-mir-4722, hsa-mir-5096, hsa-mir-4479, hsa-mir-581, hsa-mir-4750, hsa-mir-1256, hsa-mir-3652, hsa-mir-362, hsa-mir-4681, hsa-mir-548aw, hsa-mir-3157, hsa-mir-6874, hsa-mir-19a, hsa-mir-17, hsa-mir-3132, hsa-mir-3139, hsa-mir-106b, hsa-mir-6509, hsa-mir-5047, hsa-mir-646, hsa-mir-1825, hsa-mir-147b, hsa-mir-664a, hsa-mir-3917, hsa-mir-6894,
hsa-mir-6775, hsa-mir-548k, hsa-mir-6511b-2, hsa-mir-7851, hsa-mir-632, hsa-mir-6802, hsa-mir-5088, hsa-mir-761, hsa-mir-18a, hsa-mir-5010, hsa-mir-4655, hsa-mir-4315-1, hsa-mir-4467, hsa-mir-6780b, hsa-mir-30d, hsa-mir-5697, hsa-mir-3121, hsa-mir-6851, hsa-mir-941-4, hsa-mir-6890, hsa-mir-7107, hsa-mir-636, hsa-mir-218-1, hsa-mir-378g, hsa-mir-607,
hsa-mir-4676, hsa-mir-6875, hsa-mir-3691, hsa-mir-3939, hsa-mir-103a-2, hsa-mir-6738, hsa-mir-3122, hsa-mir-6807, hsa-mir-6781, hsa-mir-4781, hsa-mir-3162, hsa-mir-6737, hsa-mir-2277, hsa-mir-6844, hsa-mir-6859-1, hsa-mir-3909, hsa-mir-8086, hsa-mir-933, hsa-mir-3618, hsa-mir-5588, hsa-mir-4753, hsa-mir-30b, hsa-mir-647, hsa-mir-4315-2, hsa-mir-1276,
hsa-mir-3680-1, hsa-mir-1200, hsa-mir-1233-1, hsa-mir-3936, hsa-mir-500b, hsa-mir-873, hsa-mir-6783, hsa-mir-6803, hsa-mir-4653, hsa-mir-1287, hsa-mir-6079, hsa-mir-6797, hsa-mir-6869, hsa-mir-6810, hsa-mir-3692, hsa-mir-4435-1, hsa-mir-4533, hsa-mir-6746, hsa-mir-548n, hsa-mir-4761, hsa-mir-3944, hsa-mir-4470, hsa-mir-6133, hsa-mir-6856, hsa-mir-6778,
hsa-mir-1292, hsa-mir-623, hsa-mir-3916, hsa-mir-6859-3, hsa-mir-6512, hsa-mir-93, hsa-mir-5006, hsa-mir-554, hsa-mir-425, hsa-mir-6804, hsa-mir-19b-1, hsa-mir-320b-2, hsa-mir-6827, hsa-mir-182, hsa-mir-16-2, hsa-mir-4295, hsa-mir-6767, hsa-mir-4658, hsa-mir-5095, hsa-mir-6876, hsa-mir-591, hsa-mir-4720, hsa-mir-937, hsa-mir-1244-1, hsa-mir-1303,
hsa-mir-6818, hsa-mir-6801, hsa-mir-4777, hsa-mir-1302-4, hsa-mir-1277, hsa-mir-1268b, hsa-mir-4519, hsa-mir-4700, hsa-mir-1288, hsa-mir-3140, hsa-mir-6125, hsa-mir-4438, hsa-mir-635, hsa-mir-941-1, hsa-mir-762, hsa-mir-2110, hsa-mir-630, hsa-mir-4633, hsa-mir-4769, hsa-mir-4699, hsa-mir-6817, hsa-mir-4535, hsa-mir-192, hsa-mir-2116, hsa-mir-1226,
hsa-mir-6075, hsa-mir-1306, hsa-mir-548al, hsa-mir-6727, hsa-mir-7703, hsa-mir-4688, hsa-mir-941-2, hsa-mir-95, hsa-mir-6821, hsa-mir-29c, hsa-mir-6888, hsa-mir-126, hsa-mir-1302-11, hsa-mir-4690, hsa-mir-6506, hsa-mir-6726, hsa-mir-4640, hsa-mir-766, hsa-mir-3193, hsa-mir-6770-3, hsa-mir-4424, hsa-mir-548aa-2, hsa-mir-4663, hsa-mir-548ar, hsa-mir-4511,
hsa-mir-5194, hsa-mir-1539, hsa-mir-4469, hsa-mir-3658, hsa-mir-5583-2, hsa-mir-3170, hsa-mir-6732, hsa-mir-8077, hsa-mir-608, hsa-mir-3165, hsa-mir-6838, hsa-mir-624, hsa-mir-548h-3, hsa-mir-6070, hsa-mir-330, hsa-mir-449a, hsa-mir-1289-1, hsa-mir-6800, hsa-mir-3135a, hsa-mir-4764, hsa-mir-578, hsa-mir-4745, hsa-mir-548d-1, hsa-mir-6768, hsa-mir-4500,
hsa-mir-3173, hsa-mir-5585, hsa-mir-3181, hsa-mir-4422, hsa-mir-6862-2, hsa-mir-3128, hsa-mir-454, hsa-mir-6816, hsa-mir-6752, hsa-mir-4687, hsa-mir-2276, hsa-mir-4748, hsa-mir-4448, hsa-mir-877, hsa-mir-4504, hsa-mir-6852, hsa-mir-6740, hsa-let-7a-3, hsa-mir-550a-2, hsa-mir-4738, hsa-mir-6759, hsa-mir-4444-1, hsa-mir-7-1, hsa-mir-3199-2, hsa-let-7f-1,
hsa-mir-6758, hsa-mir-103a-1, hsa-mir-6791, hsa-mir-3684, hsa-mir-664b, hsa-mir-4646, hsa-mir-3667, hsa-mir-194-2, hsa-mir-760, hsa-mir-340, hsa-mir-3163, hsa-mir-6832, hsa-mir-8066, hsa-mir-6839, hsa-mir-5094, hsa-mir-188, hsa-mir-579, hsa-mir-600, hsa-mir-499a, hsa-mir-29b-2, hsa-mir-6793, hsa-mir-3138, hsa-mir-4312, hsa-mir-4743, hsa-mir-4758,
hsa-mir-6735, hsa-mir-4449, hsa-mir-5189, hsa-mir-6124, hsa-mir-548bb, hsa-mir-4473, hsa-mir-4489, hsa-mir-7704, hsa-mir-659, hsa-mir-128-1, hsa-mir-4763, hsa-mir-3153, hsa-mir-4257, hsa-mir-1248, hsa-mir-4744, hsa-mir-1273d, hsa-mir-1284, hsa-mir-6806, hsa-mir-548at, hsa-mir-6853, hsa-mir-33a, hsa-mir-26a-2, hsa-mir-4749, hsa-mir-620, hsa-mir-4664,
hsa-mir-3177, hsa-mir-3677, hsa-mir-4639, hsa-mir-30c-1, hsa-mir-4517, hsa-mir-30e, hsa-mir-146a, hsa-mir-371b, hsa-mir-3179-1, hsa-mir-6734, hsa-mir-6743, hsa-mir-6820, hsa-mir-6857, hsa-mir-6823, hsa-mir-3620, hsa-mir-597, hsa-mir-6753, hsa-mir-6786, hsa-mir-4651, hsa-mir-5688, hsa-mir-324, hsa-mir-32, hsa-mir-941-5, hsa-mir-7976, hsa-let-7a-1,
hsa-mir-6785, hsa-mir-4721, hsa-mir-1233-2, hsa-mir-6741, hsa-mir-4474, hsa-mir-6861, hsa-mir-6870, hsa-mir-4701, hsa-mir-6739, hsa-mir-3657, hsa-mir-6855, hsa-mir-6884, hsa-mir-4707, hsa-mir-625, hsa-mir-4657, hsa-mir-640, hsa-mir-378j, hsa-mir-4498, hsa-mir-5582, hsa-mir-210, hsa-mir-601, hsa-mir-4451, hsa-mir-301a, hsa-mir-1294, hsa-mir-3653,
hsa-mir-130b, hsa-mir-4724, hsa-mir-320e, hsa-mir-5584, hsa-mir-6885, hsa-mir-491, hsa-mir-149, hsa-mir-562, hsa-mir-2909, hsa-mir-1537, hsa-mir-942, hsa-mir-3607, hsa-mir-3179-4, hsa-mir-4762, hsa-mir-501, hsa-mir-4263, hsa-mir-4800, hsa-mir-555, hsa-mir-1304, hsa-mir-3136, hsa-mir-941-3, hsa-mir-660, hsa-mir-3651, hsa-mir-769, hsa-mir-4779,
hsa-mir-583, hsa-mir-375, hsa-mir-4785, hsa-mir-4285, hsa-mir-6755, hsa-mir-6511b-1, hsa-mir-3146, hsa-mir-3175, hsa-mir-378d-2, hsa-mir-4691, hsa-mir-1238, hsa-mir-1273c, hsa-mir-567, hsa-mir-1915, hsa-mir-6840, hsa-mir-3662, hsa-mir-616, hsa-mir-4520-1, hsa-mir-6742, hsa-mir-6837, hsa-mir-544b, hsa-mir-6847, hsa-mir-6893, hsa-mir-7113, hsa-mir-3655,
hsa-mir-637, hsa-mir-185, hsa-mir-5091, hsa-mir-1343, hsa-mir-8055, hsa-mir-484, hsa-mir-96, hsa-mir-6515, hsa-mir-6866, hsa-mir-3133, hsa-mir-6761, hsa-mir-4706, hsa-mir-7974, hsa-mir-1914, hsa-mir-609, hsa-mir-4775, hsa-mir-2278, hsa-mir-627, hsa-mir-4440, hsa-mir-593, hsa-mir-5682, hsa-mir-449c, hsa-let-7i, hsa-mir-4727, hsa-mir-3611,
hsa-mir-5581, hsa-mir-4534, hsa-mir-548an, hsa-mir-644a, hsa-mir-6799, hsa-mir-548b, hsa-mir-298, hsa-mir-6754, hsa-mir-4642, hsa-mir-6836, hsa-mir-7109, hsa-mir-548e, hsa-mir-6878, hsa-mir-1273g, hsa-mir-6763, hsa-mir-3130-2, hsa-mir-765, hsa-mir-548a-3, hsa-mir-6789, hsa-mir-558, hsa-mir-3610, hsa-mir-449b, hsa-mir-6776, hsa-mir-3614, hsa-mir-4659a,
hsa-mir-6511a-1, hsa-mir-7108, hsa-mir-4765, hsa-mir-6895, hsa-mir-3164, hsa-mir-744, hsa-mir-6882, hsa-let-7d, hsa-mir-4434, hsa-mir-4441, hsa-mir-6854, hsa-mir-1278, hsa-mir-4306, hsa-mir-641, hsa-mir-301b, hsa-mir-6865, hsa-mir-6830, hsa-mir-3150a, hsa-mir-191, hsa-mir-6825, hsa-mir-5001, hsa-mir-15b, hsa-mir-4751, hsa-mir-3605, hsa-mir-551b,
hsa-mir-3116-1, hsa-mir-6843, hsa-mir-638, hsa-mir-2467, hsa-mir-4258, hsa-mir-500a, hsa-mir-3176, hsa-mir-4435-2, hsa-mir-1908, hsa-mir-4644, hsa-mir-550a-1, hsa-mir-6877, hsa-mir-6849, hsa-mir-6779, hsa-mir-4771-2, hsa-mir-6501, hsa-mir-924, hsa-mir-7161, hsa-mir-4803, hsa-mir-548u, hsa-mir-943, hsa-mir-4709, hsa-mir-3127, hsa-mir-548o-2, hsa-mir-3192,
hsa-mir-621, hsa-mir-6729, hsa-mir-1285-1, hsa-mir-8063, hsa-mir-3656, hsa-mir-6846, hsa-mir-1254-1, hsa-mir-101-2, hsa-mir-6514, hsa-mir-940, hsa-mir-6728, hsa-mir-5690, hsa-mir-876, hsa-mir-6834, hsa-mir-4741, hsa-mir-4326, hsa-mir-3142, hsa-mir-6766, hsa-mir-25, hsa-mir-611, hsa-mir-4755, hsa-mir-676, hsa-mir-3158-1, hsa-mir-26b, hsa-mir-643,
hsa-mir-151a, hsa-let-7b, hsa-mir-5687, hsa-mir-6889, hsa-mir-3926-1, hsa-mir-4668, hsa-mir-6805, hsa-mir-532, hsa-mir-939, hsa-mir-3615, hsa-mir-3646, hsa-mir-6819, hsa-mir-4453, hsa-mir-2355, hsa-mir-4782, hsa-mir-628, hsa-mir-6826, hsa-mir-548l, hsa-mir-4730, hsa-mir-4677, hsa-mir-4784, hsa-mir-320a, hsa-mir-6749, hsa-mir-6762, hsa-mir-5000,
hsa-mir-586, hsa-mir-6773, hsa-mir-1180, hsa-mir-6750, hsa-mir-6733, hsa-mir-553, hsa-mir-6831, hsa-mir-4499, hsa-mir-4729, hsa-mir-6747, hsa-mir-3160-1, hsa-mir-7706, hsa-mir-598, hsa-mir-6748, hsa-mir-6862-1, hsa-mir-4667, hsa-mir-1909, hsa-mir-576, hsa-mir-423, hsa-mir-5009, hsa-mir-3942, hsa-mir-1296, hsa-mir-6772, hsa-mir-361, hsa-mir-1291,
hsa-mir-1236, hsa-mir-7106, hsa-mir-4804, hsa-mir-140, hsa-mir-4515

Transcription factor: GABPB1 (GA binding protein transcription factor subunit beta 1)
